Organism: Xenopus tropicalis
Source: Gene Ontology annotations
Aspect: molecular function
Evidence codes: IBA biological aspect of ancestor

Genes annotated directly (3):
- alg9: enables, IBA
- pigb (phosphatidylinositol glycan anchor biosynthesis class B): enables, IBA
- pigz (phosphatidylinositol glycan anchor biosynthesis class Z): enables, IBA

Further genes annotated to more specific terms (1):
alg11

GO term: alpha-1,2-mannosyltransferase activity
Catalysis of the transfer of a mannose residue to an oligosaccharide, forming an alpha-(1->2) linkage.
Identifier: GO:0000026
Parent terms: is a mannosyltransferase activity
Child terms with annotated genes: GDP-Man:Man(3)GlcNAc(2)-PP-Dol alpha-1,2-mannosyltransferase activity (1)
